Organism: Homo sapiens
Source: Harmonizome dataset GAD Gene-Disease Associations
Set type: disease
Association: gene-disease associations curated from genetic association studies
Measurement: genetic association by data aggregation from genome-wide association and other genetic association studies

Genes (3):
MDGA2, NKAIN2, RIPOR2

Gene set: blood viscosity
The internal resistance of the BLOOD to shear forces. The in vitro measure of whole blood viscosity is of limited clinical utility because it bears little relationship to the actual viscosity within the circulation, but an increase in the viscosity of circulating blood can contribute to morbidity in patients suffering from disorders such as SICKLE CELL ANEMIA andPOLYCYTHEMIA. (Experimental Factor Ontology, EFO_0004301)
